Organism: Homo sapiens
Source: miEAA, GO Annotations indirect mature

microRNAs (63):
- hsa-miR-4651
- hsa-miR-4670-3p
- hsa-miR-567
- hsa-miR-7109-5p
- hsa-miR-5571-5p
- hsa-miR-133b
- hsa-miR-7106-5p
- hsa-miR-574-5p
- hsa-miR-4434
- hsa-miR-7155-5p
- hsa-miR-9-3p
- hsa-miR-146a-3p
- hsa-miR-6870-5p
- hsa-miR-3150b-3p
- hsa-miR-6867-5p
- hsa-miR-223-5p
- hsa-miR-335-5p
- hsa-miR-6766-5p
- hsa-miR-4472
- hsa-miR-4447
- hsa-miR-5703
- hsa-miR-4723-5p
- hsa-miR-6825-5p
- hsa-miR-139-5p
- hsa-miR-9-5p
- hsa-miR-4463
- hsa-miR-494-5p
- hsa-miR-6747-5p
- hsa-miR-4664-5p
- hsa-miR-548p
- hsa-miR-6819-5p
- hsa-miR-146a-5p
- hsa-miR-520f-5p
- hsa-miR-1275
- hsa-miR-5010-5p
- hsa-miR-3650
- hsa-miR-663a
- hsa-miR-150-5p
- hsa-miR-608
- hsa-miR-494-3p
- hsa-miR-7111-5p
- hsa-miR-6737-5p
- hsa-miR-204-5p
- hsa-miR-342-5p
- hsa-miR-4731-5p
- hsa-miR-511-3p
- hsa-miR-4516
- hsa-miR-6756-5p
- hsa-miR-224-5p
- hsa-miR-6812-5p
- hsa-miR-4784
- hsa-miR-4665-5p
- hsa-miR-765
- hsa-miR-26b-5p
- hsa-miR-622
- hsa-miR-297
- hsa-miR-126-3p
- hsa-miR-5589-5p
- hsa-miR-370-3p
- hsa-miR-5698
- hsa-miR-625-5p
- hsa-miR-4525
- hsa-miR-92a-2-5p

microRNA set: myosin light chain binding (GO:0032027)
